# JNJ 1661010

Organism: Homo sapiens
Source: DSigDB
Evidence: PubChem bioassay activity

Targets (6):
- ATAD5 (ATPase family AAA domain containing 5): Potency 23.0999 uM
- TDP1 (tyrosyl-DNA phosphodiesterase 1): Potency 16.3601 uM; Potency 23.1093 uM
- NFE2L2 (NFE2 like bZIP transcription factor 2): Potency 23.1093 uM
- UBE2N (ubiquitin conjugating enzyme E2 N)
- CHRM1 (cholinergic receptor muscarinic 1)
- DRD3 (dopamine receptor D3)
